# paracellular tight junction channel activity

Organism: Bos taurus
Source: Gene Ontology annotations
Aspect: molecular function
Evidence codes: IBA biological aspect of ancestor; IEA electronic annotation; ISS sequence or structural similarity

Enables size- and charge-selective transport of solutes through a tight junction barrier paracellularly, across the epithelium.

Genes annotated directly (7):
- CLDN15 (claudin 15): enables, IEA; ISS; IBA
- CLDN17 (claudin 17): enables, IEA
- CLDN16 (claudin 16): enables, ISS; IBA; IEA
- CLDN19 (claudin 19): enables, IBA; IEA
- CLDN10 (claudin 10): enables, IBA
- CLDN2 (claudin 2): enables, ISS; IBA
- A0A3Q1M3R3: enables, IEA

Identifier: GO:0160187
Synonyms: claudin pore
Parent terms: is a transporter activity
